# stress-activated MAPK cascade

Organism: Candidozyma auris
Source: Gene Ontology annotations
Aspect: biological process
Evidence codes: IEA electronic annotation

A MAPK cascade that starts with the activation of a stress-activated MAP kinase cascade.

Genes annotated directly (2):
- B9J08_005216: acts upstream of or within, IEA
- B9J08_004369: acts upstream of or within, IEA

Identifier: GO:0051403
Synonyms: stress-activated MAPK signaling pathway; stress-activated MAPK signalling pathway; stress-activated MAPKKK cascade; stress-activated MAPKKK signaling pathway; stress-activated MAPKKK signalling pathway
Parent terms: is a MAPK cascade; is a stress-activated protein kinase signaling cascade
